Disease: Nonsyndromic Deafness, Modifier 1
Species: Rattus norvegicus
Database: Rat Genome Database disease ontology annotations
Identifier: DOID:9003159
Synonyms: DFNM1
Parent terms: is a nonsyndromic deafness
Evidence codes: ISO sequence orthology

Genes annotated directly (1):
- Mettl13 (methyltransferase 13, eEF1A N-terminus and K55): ISO from OMIM
